Gene list: SOX9-22984422-TESTIS-RAT
Species: Rattus norvegicus (genes given as human orthologs)
Database: Harmonizome dataset ChEA Transcription Factor Targets 2022
Study: PMID:22984422
Set type: transcription factor
Association: target gene-transcription factor associations from low-throughput or high-throughput transcription factor functional studies
Measurement: association by data aggregation

Genes (40):
HIGD2A, FKBPL, KAZALD1, SLC45A2, ZNF655, CRYL1, DDC, NCKAP1L, XYLT2, SKA3, AKAP4, OXSR1, ASMT, MCM7, RPS21, RPL7, PRELID1, SCN4A, ANKRD13A, CYP39A1, CFI, RAB24, MXD3, DPF1, RBBP9,
PPP1R7, RBM22, GIT2, NPSR1, PPP6C, PASK, RPL41, POU3F3, RAP1A, RAP2A, CLIC2, UBA52, MED13, NOP16, NPFFR1
